Organism: Homo sapiens
Source: Harmonizome dataset Phosphosite Textmining Biological Term Annotations
Set type: biological term
Association: protein-biological term associations by occurrence of biological term in abstracts of publications describing phosphosite on protein
Measurement: association by text-mining

Genes (40):
AKT1, APLF, ATM, BRCA1, CBX1, CHD4, CHEK1, CHEK2, DCLRE1C, FOXO3, FUS, H2AX, H3C1, HERC2, HNRNPU, MDM4, MRE11, NBN, NHEJ1, NPM1, PNKP, POLM, PRKDC, RAD17, RAD51,
RAD9A, RBBP8, RNF20, RNF40, RPA2, SETMAR, SHC1, SMC1A, SP1, TP53, TP53BP1, TRIM28, UIMC1, XRCC1, XRCC4

Gene set: dsb
